# HUO-3N1

Organism: Homo sapiens
Source: Harmonizome dataset COSMIC Cell Line Gene Mutation Profiles
Set type: cell line
Association: gene-cell line associations by mutation of gene in cell line
Measurement: gene mutation by data aggregation

A immortal human cell line cell that has the characteristics: Human cell line derived from osteosarcoma. TKG0452(Deposited from Tohoku Univ.). (Cell Line Ontology, CLO_0050099)

Genes (446):
CASP1, POR, TGFBI, RAPSN, MTTP, NCK2, CRIP3, SMG9, RAI1, KIAA1671, VPS13D, SLC35C1, ZCCHC9, KIF13B, TDH, MAGEE1, SPICE1, CNOT12, KCTD20, UBALD2, TG, ZMYM1, MCOLN3, FOXK1, SLC5A4,
BIN3, TAF2, SEC14L6, RAB11FIP4, CEP170, GBA1, AP5Z1, NRXN2, CHMP4A, KIF5C, PM20D1, MME, ITGB2, RFK, PLG, ANO10, RNF169, EPPK1, MANBA, CILP2, NF1, OR6B1, GGT2P, COL28A1, ANKRD30BL,
ZFYVE9, RALGAPA2, NEFH, OR4C11, GPATCH1, OTUD7B, CEP152, EGFLAM, TFEB, ARRB1, MGP, TPSAB1, GRIN1, TMED1, ROBO3, SMTN, VCAM1, COX15, WDR81, SLC4A5, KALRN, ACBD4, PRR5L, TCOF1, GPR87,
PRR14L, SCN1A, MUC16, TPTE, MACF1, SZT2, KBTBD12, CLCA1, IGSF3, CERS3, PLEKHN1, EBI3, NT5C1B, SURF6, XPO7, RETSAT, SPSB1, TYR, PTCH2, GGT1, CLDN6, AUTS2, TXNDC11, AMT, CACNA1C,
SFI1, CUL3, SIPA1L2, EPHB4, SPTBN1, SALL2, PCMTD1, TRIM16, AADACL2, SPTLC2, ABHD5, CLPB, H6PD, NFE2L3, JUP, SLC7A4, UTP20, ARMC10, ATXN3, RSF1, SLC38A11, PASK, EIF4G3, MINDY4, TRPM3,
RFPL3, DNAI1, RIF1, FRMD4B, SLC7A10, BBS9, LDLRAD3, FBXO31, AKIRIN1, SORCS2, FMNL1, PGAP6, NCSTN, DDX41, CASKIN2, DMD, ATP6V1C1, MUC5AC, MDN1, ADAM2, HAL, LAMA1, POLH, EMID1, OAT,
ANKFY1, ELOVL1, CD40, SF3B2, NOX3, MGAM, NCOA3, TEP1, DCHS2, ACOXL, TMTC1, GP6, DRC3, SLC22A25, TAS1R1, AK8, GATA6, FOXS1, TNRC18, KIF24, ARID4A, JMJD8, FAM47C, IFI44, ZNF599,
DDOST, NOTUM, AGO2, POLD1, DLG1, TTN, PHAX, CEP68, STARD3, SLC7A7, TSGA10, TRIP12, ASPH, JAK2, CDC42BPG, USP42, PRPF6, PCNX1, METTL2B, SLC19A1, GNL3L, LSM14B, UBOX5, PRPSAP2, PACRG,
MAP3K9, DNAH10, FOXP3, SNAPC4, PNPLA2, CPNE5, ANKRD18A, PTGIS, ATL3, EPHA2, NLRP7, ANKS6, NRCAM, ZNF107, MBD6, KRTAP6-2, MUC12, SEPTIN2, DMXL1, SPTBN4, FBN3, DCT, CBLC, SCLY, SLC68A1,
ELOA2, CPPED1, DNAH11, TBC1D8, CRHBP, ARMC5, COL14A1, HIVEP2, HSPA8, SQLE, CEP63, PCDHGB2, SPTA1, COL6A3, MAP7D2, RBM41, KRT13, NDUFA1, GRM6, ARPP21, UNC80, ARHGAP21, KIF13A, HAUS6, RAPGEF6,
TFEC, TRIM51, SIM2, PIP5K1C, TENM2, OR2Y1, PALLD, SYNE2, NOC4L, TMEM108, VPS26A, ACAN, ABCC3, LRRC57, TEX13A, TUBB8, ANKRD36, NIFK, CELA2B, CCDC183, MED15, PRRT3, IFNA4, SNED1, SNX1,
ANK3, MARCHF8, RREB1, CA5A, FDXR, EEIG1, CHST9, SRC, CAMTA1, SYT6, MIER3, SIPA1L3, ECH1, RP1L1, RAMAC, FAR2, ZNF574, SLC5A11, H2BC9, SLC4A3, ZBTB32, CCDC14, IRAK4, DAB1, OGDHL,
MYCBP2, APOB, KIF7, PCDH15, TMPRSS7, KRTAP4-16, MICALL1, ZNF808, SUPT6H, PLXNA2, SERPINA9, CYLC1, TMEM132D, EIF1AD, RNF213, PDE4D, OSBP2, FBXL13, IRF6, PHF21B, DIAPH3, CYP4F8, ARHGAP44, H2AC8, SLC60A1,
ZNF804A, ASH2L, ABCA7, FTO, DDX12P, TPTE2, FLNA, CDH23, CSH2, FMN2, LRRC8B, ABTB3, NAV3, TRIM48, ZSWIM7, DHRS4, RYR1, COG6, BTRC, CTNNA3, PHF10, TSPEAR, LARP6, PKN1, PTPN12,
PRAMEF2, ZFHX4, KRT4, EPG5, DYNC1I2, DEPDC5, REM2, CTNND1, TBL2, CCDC160, ATP13A2, MAN2B2, ACER1, CCDC148, HAUS1, OR2AG1, IER5, SLC38A6, FER1L6, ASCC3, PABPN1L, TFG, TAC4, RWDD2B, APOBEC3D,
TCHH, CSMD2, CARD9, TIPARP, IGF1R, LILRA2, KLF4, CDHR5, TP53, BTN3A3, OC90, EAF2, A2ML1, PRTFDC1, NEB, KRTAP9-4, NDST4, ZNF644, ELOA3P, HSPG2, USP4, SLC44A3, EFCAB6, ELK1, GCNT3,
SMAD9, PDE3A, ARFGAP3, MYOM2, ALDH4A1, SIKE1, ILDR2, PDE4DIP, PRUNE2, VAX1, DLC1, SPMIP8, ITPR2, ZNF623, EME2, SLC4A1AP, CUX2, ZNF618, ANKRD36C, OR2L13, WDR93, MUC6, ETNK2, ZYG11A, MUC5B,
VWA5B1, MTFP1, CARMIL1, PCSK5, ZNF45, PIEZO1, NIPAL1, IKBKE, SLC13A2, SOX5, SMPDL3A, SI, SOX30, FOCAD, NOL8, RRP1, TNNI2, KRT34, EDC4, TRIM49, PDK1
